Phenotype: sensitive to filipin
Species: Schizosaccharomyces pombe
Database: PomBase single-locus phenotype annotations
Description: A phenotype observed in the vegetative growth phase of the life cycle in which cells show increased sensitivity to filipin. Cells stop growing (and may die) at a concentration of filipin that allows wild type cells to grow.
Identifier: FYPO:0003357
Synonyms: hypersensitive to filipin; sensitive to filipin during vegetative growth
Parent terms: is a increased sensitivity to chemical during vegetative growth

Genes whose perturbation gives this phenotype (2):
- dni1 (tetraspan protein, claudin Dni1): dni1delta (deletion, cell growth assay) PMID:24514900
- prm1 (conjugation protein Prm1): prm1delta (deletion, cell growth assay) PMID:24514900
